Organism: Homo sapiens
Source: Harmonizome dataset CCLE Cell Line Gene Expression Profiles
Set type: cell line
Association: gene-cell line associations by differential expression of gene across cell lines
Measurement: gene expression by microarray

High expression (208):
CYREN, SGPP2, RTRAF, TEX38, SDAD1, OGFRL1, FLJ20712, RFK, OR6W1P, ERFE, PRSS55, C3orf52, SMPDL3B, TLL2, UTS2, ATP11A, TEX26, LOC100506405, BCO1, GDF3, PROM1, RNF215, USB1, NUAK2, ALX3,
HGFAC, AFG2B, ATP1A4, APOBEC3F, MPHOSPH8, FKBP6, SPATA8, GARIN5B, TTTY11, NIFK, CCDC138, LINC00309, SERPINB12, LOC100506125, TIMCC, EEF1E1, ZIC5, WHAMM, LOC100506498, CPNE9, IGFN1, LOC100128176, MRS2, CIMAP1A, AIPL1,
RLN2, RIBC1, KRTAP4-4, TRAV26-2, ATP4B, RAB12, LINC00467, WDR4, ELOVL3, MIOX, ABTB2, TRNP1, CMTM3, SNRK, TTC27, MYOD1, SLC4A1, VARS2, SLC6A12, SH2D5, NOCT, CT62, FAM174C, KISS1R, PHF10,
FATE1, SLC49A3, PAX8, KCND3, KCNRG, MYF5, FRMD8P1, KCNJ2, POM121L2, RRP7A, LOC100130264, DYNC2LI1, PSD3, SRY, CAMK2A, SLC22A14, RAP1GAP2, CRYBB3, CLNK, MCU, MST1, CBY1, PPIL1, FOXH1, NHLRC4,
HEPACAM, NAF1, CYLC2, LOC285423, PAK6-AS1, LOC339568, SGCA, OR51B6, TINAG, LMX1B, LOC200772, LLPH, APLNR, FBXO6, DRC5, AAGAB, CASC2, PCDHB3, TBL1X, CREM, ERICH4, DERL2, OR51B4, IL36B, LIMS1,
SIGLEC7, OTX1, MSX1, ADGRG4, WDFY3-AS2, GASK1A, UCHL5, TULP1, ITGAD, ITGB8, FOXO1, CCDC120, IQCF5, RSPRY1, M1AP, STARD6, SIRPB1, CUL2, TBX6, TSGA13, ZNF319, IFNW1, LEFTY1, ZNF670, SLC19A1,
LINC01555, POMGNT2, TGFA, LRRC72, NKX2-8, IL20, CHRND, THUMPD3, MRPL50, TMEM144, ATP4A, LINC00307, LOC100506504, CNOT9, MAPK15, FAM135A, FAM47B, ASB10, LOC100506351, PHF5A, TM4SF1, GPD1, ALKBH2, HAUS3, DOK7,
IRX3, TPD52L3, PDE1B, SPATA19, DIMT1, CYP2A13, PAK1IP1, BBC3, PRLH, PHYHD1, DRD3, NUP54, CRMA, PGAP2, UGT3A1, GFER, PNO1, MRPL20, PF4V1, LTV1, PER3P1, C10orf53, UTP15, LCN1, OR10H3,
IGLV3-25, LOC100128164, LINC00319, PECR, TIPIN, ASIC4, TRBV10-2, UBE2NL

Low expression (137):
MARCHF6, MAGEC2, SCRN1, YIPF4, THADA, QTRT1, SLC16A1, AIP, CUL4B, PRKACB, GCSAML, AKT1, VIRMA, CCDC71L, STX16, FBXL18, LNPK, CAPNS2, TGFBRAP1, SP1, GATAD2B, OCRL, MVB12A, BSDC1, UBE2Z,
TACC1, LYSMD2, NUBPL, ZNF497, CSMD2, TCAM1P, GOLGA3, RTEL1-TNFRSF6B, BFAR, MECP2, CROT, METTL25B, CCDC38, AMN1, CLCN7, FAM193B, TRAPPC12, NUB1, PLEKHB2, NQO1, POLR1HASP, MEX3B, SLC25A46, TRIML1, LRRC4B,
TRAPPC6A, CCDC190, TOGARAM1, RALGAPB, RANBP9, ACOT8, SERINC3, PSG1, TNKS2, HNRNPUL2, VTCN1, LCMT2, HADHA, LOC653739, SEC63, FARP2, MGC16142, EMC4, RICTOR, TMEM101, KTI12, TYW2, WASF2, TTLL7, SERTAD2,
TECPR1, MTLN, NBR1, PDS5B, WIPI2, LNPEP, SNHG32, FAM20B, TRAK2, CD99L2, CAPN11, P2RY12, MAGED1, SKIC3, MIB2, TCERG1L, NEK7, TSC2, WBP2, NIPAL3, TAOK3, COX5B, FOXO3, ALKBH3, BAX,
ZNF512, USP21, AGPAT1, EVL, CASC3, NEURL2, RABGAP1, ZNF594, RB1CC1, PCDH20, SOX14, PRAF2, RAP2B, MUC20, DDX43, LRRC23, GSTM4, PFKL, ANKIB1, NCOA6, AAMP, RGL1, SLC36A4, PGLS, EXOC4,
CLK1, CSKMT, UQCC1, ZHX1, DICER1, ZNF827, LOC100506374, CIRSR, DCAF7, CREBRF, TRIM4, BTG1

Set: HEC151
cell line derived from endometrium (Cancer Cell Line Encyclopedia)
